CD8+ T cell, Peripheral blood
Homo sapiens, CellMarker 2.0

Cell Ontology: CL:0000625
Papers: Visualization and analysis of single-cell RNA-seq data by kernel-based similarity learning. Nature methods 2017 (PMID 28263960) | Estimation of immune cell content in tumour tissue using single-cell RNA-seq data. Nature communications 2017 (PMID 29230012) | dropClust: efficient clustering of ultra-large scRNA-seq data. Nucleic acids research 2018 (PMID 29361178) | Flow Cytometric-Based Analysis of Defects in Lymphocyte Differentiation and Function Due to Inborn Errors of Immunity. Frontiers in immunology 2019 (PMID 31552044) | Single-cell landscape of immunological responses in patients with COVID-19. Nature immunology 2020 (PMID 32788748) | Longitudinal Multi-omics Analyses Identify Responses of Megakaryocytes, Erythroid Cells, and Plasmablasts as Hallmarks of Severe COVID-19. Immunity 2020 (PMID 33296687) | Single Cell Transcriptomics Implicate Novel Monocyte and T Cell Immune Dysregulation in Sarcoidosis. Frontiers in immunology 2020 (PMID 33363531) | Single-cell Immune Landscape of Human Recurrent Miscarriage. Genomics, proteomics & bioinformatics 2021 (PMID 33482359)
Tissue: Peripheral blood
Condition: normal

Marker genes (20):
- GZMK (granzyme K): single-cell sequencing (PMID 29361178)
- CCR7 (C-C motif chemokine receptor 7): experiment (PMID 34721400)
- PDCD1 (programmed cell death 1): experiment (PMID 34365737)
- NKG7 (natural killer cell granule protein 7): experiment (PMID 28263960)
- CD8B (CD8 subunit beta): experiment (PMID 33363531, 34950144, 35046942); single-cell sequencing (PMID 29230012, 29361178)
- CD3: experiment (PMID 31552044, 33692781, 33815388)
- SELL (selectin L): experiment (PMID 34721400)
- CD8A (CD8 subunit alpha): experiment (PMID 33692781, 33815388)
- PTPRC (protein tyrosine phosphatase receptor type C): reported as CD45; experiment (PMID 33692781)
- HAVCR2 (hepatitis A virus cellular receptor 2): experiment (PMID 34365737)
- TCF7 (transcription factor 7): experiment (PMID 34721400)
- CD3E (CD3 epsilon subunit of T-cell receptor complex): experiment (PMID 32788748, 33717140, 34950144)
- CD3G (CD3 gamma subunit of T-cell receptor complex): experiment (PMID 33296687)
- LAG3 (lymphocyte activating 3): experiment (PMID 34365737)
- HLA-DRA (major histocompatibility complex, class II, DR alpha): experiment (PMID 34365737)
- CD4 (CD4 molecule): experiment (PMID 34950144); single-cell sequencing (PMID 29230012)
- CD3D (CD3 delta subunit of T-cell receptor complex): experiment (PMID 28263960, 33363531, 33936072, 34620862, 35250975)
- CCL4 (C-C motif chemokine ligand 4): experiment (PMID 34975900)
- FCGR3A (Fc gamma receptor IIIa): experiment (PMID 33482359)
- FGFBP2 (fibroblast growth factor binding protein 2): experiment (PMID 33482359)
